GOBP_POSITIVE_REGULATION_OF_NUCLEOTIDE_CATABOLIC_PROCESS
Mus musculus, MSigDB 2026.2.Mm, GO biological process

positive regulation of nucleotide catabolic process

Exact source: GO:0030813

Members (29):
Myc, Arnt, Ins2, Gck, Gapdhs, Ins1, Insr, Htr2a, Uchl1, Zbtb20, Slc4a4, Igf1, Gpd1, Prkaa2, Mlxipl, Hif1a, Mlst8, Esrrb, Mtor, Pfkfb1, Ifng, P2rx7, Psen1, Ppp2ca, Rptor,
Prkaa1, Prxl2c, Src, App
